Organism: Mus musculus
Source: MSigDB 2026.2.Mm, GO biological process

Members (11):
Ryr1, Slc8a1, Gstm7, Ryr2, Trpa1, Ryr3, Cacna1s, Tmem38a, Tmem38b, Casq2, Selenon

Set: GOBP_CELLULAR_RESPONSE_TO_CAFFEINE
cellular response to caffeine
Exact source: GO:0071313
